# nephronophthisis-like nephropathy 1

Organism: Saccharomyces cerevisiae S288C
Source: Alliance of Genome Resources disease annotations
Evidence codes: IEA electronic annotation; IMP mutant phenotype; ISS sequence or structural similarity

A nephronophthisis that has material basis in homozygous mutation in the XPNPEP3 gene on chromosome 22q13.2.

Associated genes (1):
- ICP55 (aminopeptidase): implicated, IMP PMID:24116217; ISS based on XPNPEP3 (Hsa) PMID:24116217 | implicated via orthology, IEA based on XPNPEP3 (Hsa)

Identifier: DOID:0111117
Synonyms: NPHPL1; XPNPEP3-RELATED CONDITION
Parent terms: is a nephronophthisis
